Organism: Mus musculus
Source: Alliance of Genome Resources curated wild-type expression
Aspect: anatomical structure

Genes expressed here (84):
- Lef1 (lymphoid enhancer binding factor 1): (TS20, RNA in situ) PMID:35114852
- Sox14 (SRY (sex determining region Y)-box 14): (TS19, RNA in situ) PMID:26864488
- Ascl5 (achaete-scute family bHLH transcription factor 5): (TS19, RNA in situ) PMID:30426815
- Sostdc1 (sclerostin domain containing 1): (TS20, RNA in situ) PMID:35114852
- Bmp2 (bone morphogenetic protein 2): (TS19, RNA in situ) PMID:23891934; (TS19, RNA in situ) PMID:10330496
- Dgkq (diacylglycerol kinase, theta): (TS20, immunohistochemistry) PMID:24079595
- Sox11 (SRY (sex determining region Y)-box 11): (TS19, RNA in situ) PMID:26864488
- Fermt1 (fermitin family member 1): (TS19, RNA in situ) PMID:30875130
- Ano3 (anoctamin 3): (TS19, RNA in situ) PMID:19059364
- Wtap (WT1 associating protein): (TS19, immunohistochemistry) PMID:36403857
- Scube3 (signal peptide, CUB domain, EGF-like 3): (TS20, RNA in situ) PMID:17258941
- Mki67 (antigen identified by monoclonal antibody Ki 67): (TS20, immunohistochemistry) PMID:42239665
- Wif1 (Wnt inhibitory factor 1): (TS19, immunohistochemistry) PMID:25893927
- Cdk4 (cyclin dependent kinase 4): (TS19, RT-PCR) PMID:25852735
- Pkp1 (plakophilin 1): (TS19, RT-PCR) PMID:27015268
- Bmp7 (bone morphogenetic protein 7): (TS19, RNA in situ) PMID:23891934; (TS20, RNA in situ) PMID:7605753
- Lgr4 (leucine-rich repeat-containing G protein-coupled receptor 4): (TS19, RNA in situ) PMID:24616052
- Ccnd2 (cyclin D2): (TS19, RT-PCR) PMID:25852735
- Sox2 (SRY (sex determining region Y)-box 2): (TS20, RNA in situ) PMID:23462476; (TS19, RNA in situ) PMID:26864488; 1 more
- Pitx3 (paired-like homeodomain transcription factor 3): (TS20, RNA in situ) PMID:9620774
- Tbx1 (T-box 1): (TS20, RNA in situ) PMID:8853987; (TS20, RNA in situ) PMID:12915323
- Tgfbr2 (transforming growth factor, beta receptor II): (TS20, immunohistochemistry) PMID:18572160
- Set (SET nuclear proto-oncogene): (TS21, RNA in situ) PMID:11931383
- Enpp2 (ectonucleotide pyrophosphatase/phosphodiesterase 2): (TS20, RNA in situ) PMID:10473125
- Sox4 (SRY (sex determining region Y)-box 4): (TS19, RNA in situ) PMID:26864488
- Pitx2 (paired-like homeodomain transcription factor 2): (TS20, RNA in situ) PMID:24616052
- Tgfbr1 (transforming growth factor, beta receptor I): (TS20, immunohistochemistry) PMID:18572160
- Cbln1 (cerebellin 1 precursor protein): (TS19, RNA in situ) PMID:30875130
- Bmp4 (bone morphogenetic protein 4): (TS19, RNA in situ) PMID:22629441; (TS19, RNA in situ) PMID:10330496; 3 more
- Msx1 (msh homeobox 1): (TS20, RNA in situ) PMID:10340755
- Fgf20 (fibroblast growth factor 20): (TS20, RNA in situ) PMID:22833125
- Btrc (beta-transducin repeat containing protein): (TS19, RNA in situ) PMID:15721142
- Pitx1 (paired-like homeodomain transcription factor 1): (TS20, RNA in situ) PMID:18082678
- Sox9 (SRY (sex determining region Y)-box 9): (TS19, RNA in situ) PMID:26864488
- Krt8 (keratin 8): (TS19, RNA in situ) PMID:30875130
- Tfap2c (transcription factor AP-2, gamma): (TS19, RNA in situ) PMID:8808408
- Runx1 (runt related transcription factor 1): (TS20, RNA in situ) PMID:7647375
- Shh (sonic hedgehog signaling molecule): (TS19, immunohistochemistry) PMID:15151988; (TS20, immunohistochemistry) PMID:15151988; 14 more
- Lmna (lamin A): (TS19, RT-PCR) PMID:25852735
- Homer1 (homer scaffolding protein 1): (TS20, immunohistochemistry) PMID:32070057
- Ctsd (cathepsin D): (TS19, RT-PCR) PMID:25852735
- Hr (Hr, lysine demethylase and nuclear receptor corepressor): (TS20, RNA in situ) PMID:10536052
- Nkx2-3 (NK2 homeobox 3): (TS19, RT-PCR) PMID:30089653
- Wnt10b (WNT family member 10B): (TS20, RNA in situ) PMID:21566665
- Pltp (phospholipid transfer protein): (TS19, RNA in situ) PMID:30875130
- Frg1 (FSHD region gene 1): (TS20, immunohistochemistry) PMID:27234941; (TS20, RNA in situ) PMID:27234941
- Fgf8 (fibroblast growth factor 8): (TS19, RNA in situ) PMID:10330496
- Kdf1 (keratinocyte differentiation factor 1): (TS20, RNA in situ) PMID:40739677; (TS19, RNA in situ) PMID:40739677
- Eda (ectodysplasin-A): (TS20, immunohistochemistry) PMID:36699680
- Grem1 (gremlin 1, DAN family BMP antagonist): (TS19, RNA in situ) PMID:22302143
- Ctnnb1 (catenin beta 1): (TS19, RT-PCR) PMID:27015268
- Perp (PERP, TP53 apoptosis effector): (TS20, RNA in situ) PMID:24865245
- Hmga2 (high mobility group AT-hook 2): (TS21, immunohistochemistry) PMID:30654938; (TS20, immunohistochemistry) PMID:30654938
- Bmpr2 (bone morphogenetic protein receptor type 2): (TS20, RNA in situ) PMID:36675162; (TS19, RNA in situ) PMID:36675162
- Chrd (chordin): (TS19, RNA in situ) PMID:22302143
- Bcl11b (B cell leukemia/lymphoma 11B): (TS20, immunohistochemistry) PMID:19251658; (TS19, immunohistochemistry) PMID:22629441
- Homer3 (homer scaffolding protein 3): (TS20, immunohistochemistry) PMID:32070057
- Apcdd1 (adenomatosis polyposis coli down-regulated 1): (TS20, RNA in situ) PMID:26170146
- Cpne7 (copine VII): (TS20, RNA in situ) PMID:30863901; (TS20, immunohistochemistry) PMID:30863901
- Rapgef5 (Rap guanine nucleotide exchange factor (GEF) 5): (TS20, RNA in situ) PMID:31163262
- Mkln1 (muskelin 1, intracellular mediator containing kelch motifs): (TS20, RNA in situ) PMID:17049906
- Edar (ectodysplasin-A receptor): (TS20, RNA in situ) PMID:17164417
- Cfl1 (cofilin 1, non-muscle): (TS19, RT-PCR) PMID:25852735
- Ihh (Indian hedgehog): (TS20, RNA in situ) PMID:8937649
- Dusp10 (dual specificity phosphatase 10): (TS20, immunohistochemistry) PMID:29445242
- Rab23 (RAB23, member RAS oncogene family): (TS19, RNA in situ) PMID:15721142
- Sox6 (SRY (sex determining region Y)-box 6): (TS19, RNA in situ) PMID:26864488
- Krt6a (keratin 6A): (TS19, RT-PCR) PMID:25852735
- Timp3 (tissue inhibitor of metalloproteinase 3): (TS20, immunohistochemistry) PMID:10985432
- Foxi3 (forkhead box I3): (TS20, RNA in situ) PMID:23441037
- Gli1 (GLI-Kruppel family member GLI1): (TS19, RNA in situ) PMID:10340755; (TS20, RNA in situ) PMID:10340755
- Irx1 (Iroquois homeobox 1): (TS19, knock-in reporter) PMID:28746823
- Ptch1 (patched 1): (TS20, RNA in situ) PMID:10340755; (TS19, RNA in situ) PMID:10340755
- Itpr3 (inositol 1,4,5-triphosphate receptor 3): (TS19, RT-PCR) PMID:25852735
- Trp63 (transformation related protein 63): (TS19, RNA in situ) PMID:30875130
- Mt1 (metallothionein 1): (TS19, RT-PCR) PMID:25852735
- Ccn2 (cellular communication network factor 2): (TS20, RNA in situ) PMID:17164417
- Mmp9 (matrix metallopeptidase 9): (TS20, immunohistochemistry) PMID:10985432
- Homer2 (homer scaffolding protein 2): (TS20, immunohistochemistry) PMID:32070057
- Sox13 (SRY (sex determining region Y)-box 13): (TS19, RNA in situ) PMID:26864488
- Has3 (hyaluronan synthase 3): (TS20, RNA in situ) PMID:27289075; (TS19, RNA in situ) PMID:27289075
- Rarres2 (retinoic acid receptor responder (tazarotene induced) 2): (TS20, immunohistochemistry) PMID:23053848
- Mmp3 (matrix metallopeptidase 3): (TS20, immunohistochemistry) PMID:10985432
- Pgk1 (phosphoglycerate kinase 1): (TS20, RNA in situ) PMID:18228199

Structure: dental placode
Identifier: EMAPA:36739
Parent terms: is a non-neurogenic placode; part of jaw epithelium; part of jaw primordium epithelium
